autophagosome assembly
Arabidopsis thaliana, Gene Ontology annotations

The formation of a double membrane-bounded structure, the autophagosome, that occurs when a specialized membrane sac, called the isolation membrane, starts to enclose a portion of the cytoplasm.

Identifier: GO:0000045
Synonyms: autophagic vacuole assembly; autophagosome biosynthesis; autophagosome formation
Parent terms: is a organelle assembly; is a autophagosome organization
Child terms with annotated genes: protein localization to phagophore assembly site (8); substrate localization to autophagosome (3)
Aspect: biological process
Evidence codes: IBA biological aspect of ancestor; IEA electronic annotation; IGI genetic interaction; IMP mutant phenotype

Genes annotated directly (7):
- APG12B (Ubiquitin-like superfamily protein): involved in, IEA; IBA
- AT4G30790 (autophagy-like protein): involved in, IEA; IBA
- ATG12A (Ubiquitin-like superfamily protein): involved in, IEA; IBA
- ATG2: involved in, IMP PMID:21645148; IBA
- ATG6 (AUTOPHAGY 6): involved in, IGI with UniProtKB:Q02948 PMID:17259285; IBA
- VAMP724 (vesicle-associated membrane protein 724): involved in, IGI with VAMP726 PMID:36130166; IBA
- VAMP726 (vesicle-associated membrane protein 726): involved in, IGI with VAMP724 PMID:36130166

Genes annotated directly: involved in, IBA (24):
- AT4G09580 (SNARE associated Golgi protein family)
- ATG3 (autophagy 3 (APG3))
- ATG8F (Ubiquitin-like superfamily protein)
- APG8H (Ubiquitin-like superfamily protein)
- AT1G71940 (SNARE associated Golgi protein family)
- APG8A (Ubiquitin-like superfamily protein)
- AT3G61960 (Protein kinase superfamily protein)
- AT3G59950 (Peptidase family C54 protein)
- ATG8D (Ubiquitin-like superfamily protein)
- VPS34 (vacuolar protein sorting 34)
- ATG8H (Ubiquitin-like superfamily protein)
- AT1G04140 (Transducin family protein / WD-40 repeat family protein)
- APG5 (autophagy protein Apg5 family)
- AT1G49180 (protein kinase family protein)
- ATG10 (autophagocytosis-associated family protein)
- AT5G43930 (Transducin family protein / WD-40 repeat family protein)
- AT4G17790 (SNARE associated Golgi protein family)
- AT2G44140 (Peptidase family C54 protein)
- ATG8B (Ubiquitin-like superfamily protein)
- APG7 (ThiF family protein)
- ATG8E (AUTOPHAGY 8E)
- ATG8C (Ubiquitin-like superfamily protein)
- ATG8G (Ubiquitin-like superfamily protein)
- AT5G66930 (meiotically up-regulated protein)

Genes annotated directly: involved in, IEA (4):
AT3G18770, AT5G50230, ATG13, AT3G50590

Further genes annotated to more specific terms (9):
- ATG18C (autophagy-like protein)
- APG9 (autophagy 9 (APG9))
- ATG18B (autophagy 18 B-like protein)
- AtATG18a (Transducin/WD40 repeat-like superfamily protein)
- BI1 (BAX inhibitor 1)
- ATI1 (mesoderm induction early response protein)
- ATI2 (mesoderm induction early response protein)
- G18E (autophagy-related protein 18E)
- ATG18D (autophagy 18 D-like protein)
